CA11 (Homo sapiens): relations recorded in MSigDB transcription factor motif sets

CA11 has its expression controlled by AR; EGR2; EGR4; KAT2B; PAX4; REPIN1; VDR.